Set: Mouse 156 L2 IT ProS
Species: Mus musculus
Database: Enrichr library Allen Brain Atlas 10x scRNA 2021
Set type: marker genes of a cell type
Resource: https://portal.brain-map.org/

Up-regulated or higher (80):
- Dcun1d5 (defective in cullin neddylation 1 domain containing 5)
- Blcap (bladder cancer associated protein)
- Cbl (Cbl proto-oncogene)
- Mamld1 (mastermind-like domain containing 1)
- Kat6a (K(lysine) acetyltransferase 6A)
- Fosl2 (fos-like antigen 2)
- Cdc73 (cell division cycle 73, Paf1/RNA polymerase II complex component)
- Acvr1 (activin A receptor, type 1)
- Zfp704 (zinc finger protein 704)
- Rbm7 (RNA binding motif protein 7)
- Gak (cyclin G associated kinase)
- Cop1 (COP1, E3 ubiquitin ligase)
- Arl14ep (ADP-ribosylation factor-like 14 effector protein)
- Tmem255a (transmembrane protein 255A)
- Tet3 (tet methylcytosine dioxygenase 3)
- Zdbf2 (zinc finger, DBF-type containing 2)
- Cdk13 (cyclin dependent kinase 13)
- Zfp91 (zinc finger protein 91)
- Scaf4 (SR-related CTD-associated factor 4)
- Sgms1 (sphingomyelin synthase 1)
- Osbpl11 (oxysterol binding protein-like 11)
- Jazf1 (JAZF zinc finger 1)
- Fam13c (family with sequence similarity 13, member C)
- Sacm1l (SAC1 suppressor of actin mutations 1-like (yeast))
- Acvr1c (activin A receptor, type IC)
- Arhgap17 (Rho GTPase activating protein 17)
- Trp53inp2 (transformation related protein 53 inducible nuclear protein 2)
- Dennd5a (DENN domain containing 5A)
- Phka2 (phosphorylase kinase alpha 2)
- Jak2 (Janus kinase 2)
- Mindy3 (MINDY lysine 48 deubiquitinase 3)
- Cinp (cyclin dependent kinase 2 interacting protein)
- Dgcr6 (DiGeorge syndrome critical region gene 6)
- Paqr9 (progestin and adipoQ receptor family member IX)
- 2900079G21Rik (RIKEN cDNA 2900079G21 gene)
- Ppp4r2 (protein phosphatase 4, regulatory subunit 2)
- Ipo11 (importin 11)
- Fcor (Foxo1 corepressor)
- Dsel (dermatan sulfate epimerase-like)
- Fam120a (family with sequence similarity 120, member A)
- Lrig2 (leucine-rich repeats and immunoglobulin-like domains 2)
- Sstr3 (somatostatin receptor 3)
- Rhoq (ras homolog family member Q)
- Ubr5 (ubiquitin protein ligase E3 component n-recognin 5)
- Dad1 (defender against cell death 1)
- Rab40b (Rab40B, member RAS oncogene family)
- Rap1b (RAS related protein 1b)
- Arfgap2 (ARF GTPase activating protein 2)
- Kcna4 (potassium voltage-gated channel, shaker-related subfamily, member 4)
- Sfmbt1 (Scm-like with four mbt domains 1)
- Ascc1 (activating signal cointegrator 1 complex subunit 1)
- Atf6 (activating transcription factor 6)
- Rps6ka2 (ribosomal protein S6 kinase A2)
- Sipa1l3 (signal-induced proliferation-associated 1 like 3)
- Setd2 (SET domain containing 2)
- Ankrd13c (ankyrin repeat domain 13c)
- Pcdh8 (protocadherin 8)
- Sox11 (SRY (sex determining region Y)-box 11)
- Ascc3 (activating signal cointegrator 1 complex subunit 3)
- Jun (Jun proto-oncogene, AP-1 transcription factor subunit)
- Xbp1 (X-box binding protein 1)
- Bag4 (BCL2-associated athanogene 4)
- Garem1 (GRB2 associated regulator of MAPK1 subtype 1)
- Gpat3 (glycerol-3-phosphate acyltransferase 3)
- Pparg (peroxisome proliferator activated receptor gamma)
- Megf11 (multiple EGF-like-domains 11)
- Slc24a4 (solute carrier family 24 (sodium/potassium/calcium exchanger), member 4)
- Slc6a6 (solute carrier family 6 (neurotransmitter transporter, taurine), member 6)
- Nup98 (nucleoporin 98)
- Fmnl1 (formin-like 1)
- Ets2 (Ets proto-oncogene 2, transcription factor)
- Gnptab (N-acetylglucosamine-1-phosphate transferase, alpha and beta subunits)
- Ppp4r4 (protein phosphatase 4, regulatory subunit 4)
- Med13 (mediator complex subunit 13)
- Rundc3b (RUN domain containing 3B)
- Ranbp2 (RAN binding protein 2)
- Sf1 (splicing factor 1)
- Bltp2 (bridge-like lipid transfer protein family member 2)
- Mapk6 (mitogen-activated protein kinase 6)
- Rab40c (Rab40C, member RAS oncogene family)

Down-regulated or lower (11):
- Cox7b (cytochrome c oxidase subunit 7B)
- Cit (citron)
- Dnm3 (dynamin 3)
- Dscam (DS cell adhesion molecule)
- Dync1i1 (dynein cytoplasmic 1 intermediate chain 1)
- Frmd5 (FERM domain containing 5)
- Lrp1b (low density lipoprotein-related protein 1B)
- Mrpl58 (mitochondrial ribosomal protein L58)
- Nt5c3 (5'-nucleotidase, cytosolic III)
- Rpl27-ps3 (ribosomal protein L27, pseudogene 3)
- Rtl8a (retrotransposon Gag like 8A)
